# GO0005954 calcium and calmodulin dependent protein kinase complex

Organism: Homo sapiens
Source: miEAA, miRWalk GO mature

microRNAs (7):
- hsa-miR-7-5p
- hsa-miR-484
- hsa-let-7a-5p
- hsa-miR-331-3p
- hsa-miR-1-3p
- hsa-miR-219a-5p
- hsa-miR-16-5p
